Gene set: Abnormal Bony Labyrinth MP:0004289
Species: Mus musculus
Database: Enrichr library MGI Mammalian Phenotype Level 4 2024
Set type: genes associated with a phenotype
Resource: http://www.informatics.jax.org/

Genes (9):
Ift56, Igf1r, Lama2, Lmx1a, Mafb, Pax3, Pou3f4, Tbx10, Tub
